# calcium:monoatomic cation antiporter activity

Organism: Rattus norvegicus
Source: Gene Ontology annotations
Aspect: molecular function
Evidence codes: IEA electronic annotation; ISO sequence orthology

Enables the transfer of a solute or solutes from one side of a membrane to the other according to the reaction: Ca2+(in) + cation(out) = Ca2+(out) + cation(in).

Genes annotated directly (2):
- Slc30a1 (solute carrier family 30 member 1): enables, IEA; ISO
- Slc8a3 (solute carrier family 8 member A3): enables, IEA; ISO

Further genes annotated to more specific terms (12):
- Ghitm (growth hormone inducible transmembrane protein)
- Letm1 (leucine zipper and EF-hand containing transmembrane protein 1)
- Slc24a1 (solute carrier family 24 member 1)
- Slc24a2 (solute carrier family 24 member 2)
- Slc24a3 (solute carrier family 24 member 3)
- Slc24a4 (solute carrier family 24 member 4)
- Slc24a5 (solute carrier family 24 member 5)
- Slc30a10 (solute carrier family 30, member 10)
- Slc8a1 (solute carrier family 8 member A1)
- Slc8a2 (solute carrier family 8 member A2)
- Slc8b1 (solute carrier family 8 member B1)
- Tmem65 (transmembrane protein 65)

Identifier: GO:0015368
Parent terms: is a calcium ion transmembrane transporter activity; is a metal cation:monoatomic cation antiporter activity
Child terms with annotated genes: calcium:sodium antiporter activity (10); calcium:proton antiporter activity (2); calcium:manganese antiporter activity (1); calcium:monoatomic cation antiporter activity involved in regulation of postsynaptic cytosolic calcium ion concentration (3)
